Organism: Homo sapiens
Source: Alliance of Genome Resources disease annotations
Evidence codes: IAGP association of genotype and phenotype; IEA electronic annotation

Associated genes (1):
- INPP5K (inositol polyphosphate-5-phosphatase K): implicated, IAGP | implicated via orthology, IEA based on inpp5ka (Dre)

Disease: congenital muscular dystrophy with cataracts and intellectual disability
A congenital muscular dystrophy characterized by onset of progressive muscle weakness in early childhood with autosomal recessive inheritance that has material basis in homozygous or compound heterozygous mutation in the INPP5K gene (607875) on chromosome 17p13.
Identifier: DOID:0080197
Synonyms: congenital muscular dystrophy with cataracts and impaired intellectual development; MDCCAID
Parent terms: is a congenital muscular dystrophy; is a autosomal recessive disease; is a intellectual disability; is a limb-girdle muscular dystrophy; is a cataract
